Organism: Mus musculus
Source: Gene Ontology annotations
Aspect: biological process
Evidence codes: ISO sequence orthology

Genes annotated directly (1):
- Ak3 (adenylate kinase 3): involved in, ISO

GO term: AMP phosphorylation
The process of introducing a phosphate group into AMP, adenosine monophosphate, to produce ADP. Addition of two phosphate groups produces ATP.
Identifier: GO:0006756
Parent terms: is a ATP biosynthetic process; is a AMP metabolic process; is a nucleoside monophosphate phosphorylation
